Organism: Xenopus tropicalis
Source: Gene Ontology annotations
Aspect: molecular function
Evidence codes: IEA electronic annotation

Genes annotated directly (1):
- fasn (fatty acid synthase): enables, IEA

GO term: phosphopantetheine binding
Binding to phosphopantetheine, the vitamin pantetheine 4'-(dihydrogen phosphate).
Identifier: GO:0031177
Parent terms: is a vitamin binding; is a anion binding; is a modified amino acid binding; is a sulfur compound binding
